Organism: Rattus norvegicus
Source: NetPath, Enrichment Map gene sets
Note: members projected from human orthologs

Genes (67):
- Akt1 (AKT serine/threonine kinase 1)
- Ar (androgen receptor)
- Bad (BCL2-associated agonist of cell death)
- Casp3 (caspase 3)
- Cd151 (CD151 molecule (Raph blood group))
- Clca1 (chloride channel accessory 1)
- Col17a1 (collagen type XVII alpha 1 chain)
- Dsp (desmoplakin)
- Egfr (epidermal growth factor receptor)
- Eif4e (eukaryotic translation initiation factor 4E)
- Eif4ebp1 (eukaryotic translation initiation factor 4E binding protein 1)
- Eif6 (eukaryotic translation initiation factor 6)
- Ephb2 (Eph receptor B2)
- Erbb2 (erb-b2 receptor tyrosine kinase 2)
- Fos (Fos proto-oncogene, AP-1 transcription factor subunit)
- Fyn (FYN proto-oncogene, Src family tyrosine kinase)
- Gab1 (GRB2-associated binding protein 1)
- Grb2 (growth factor receptor bound protein 2)
- Irs1 (insulin receptor substrate 1)
- Irs2 (insulin receptor substrate 2)
- Itga6 (integrin subunit alpha 6)
- Itgb4 (integrin subunit beta 4)
- Jun (Jun proto-oncogene, AP-1 transcription factor subunit)
- Lama2 (laminin subunit alpha 2)
- Lama3 (laminin subunit alpha 3)
- Lama5 (laminin subunit alpha 5)
- Lamb1 (laminin subunit beta 1)
- Lamb2 (laminin subunit beta 2)
- Lamb3 (laminin subunit beta 3)
- Lamc1 (laminin subunit gamma 1)
- Lamc2 (laminin subunit gamma 2)
- Mapk1 (mitogen activated protein kinase 1)
- Mapk14 (mitogen activated protein kinase 14)
- Mapk3 (mitogen activated protein kinase 3)
- Met (MET proto-oncogene, receptor tyrosine kinase)
- Mst1r (macrophage stimulating 1 receptor)
- Mtor (mechanistic target of rapamycin kinase)
- Mylk3 (myosin light chain kinase 3)
- Ntn1 (netrin 1)
- Pak1 (p21 (RAC1) activated kinase 1)
- Pik3cb (phosphatidylinositol-4,5-bisphosphate 3-kinase, catalytic subunit beta)
- Pik3cd (phosphatidylinositol-4,5-bisphosphate 3-kinase, catalytic subunit delta)
- Pik3cg (phosphatidylinositol-4,5-bisphosphate 3-kinase, catalytic subunit gamma)
- Pik3r1 (phosphoinositide-3-kinase regulatory subunit 1)
- Pik3r2 (phosphoinositide-3-kinase regulatory subunit 2)
- Pik3r3 (phosphoinositide-3-kinase regulatory subunit 3)
- Plec (plectin)
- Prkca (protein kinase C, alpha)
- Prkcd (protein kinase C, delta)
- Ptk2 (protein tyrosine kinase 2)
- Ptpn11 (protein tyrosine phosphatase, non-receptor type 11)
- Rac1 (Rac family small GTPase 1)
- Rhoa (ras homolog family member A)
- Rpsa (ribosomal protein SA)
- Rtkn (rhotekin)
- Sfn (stratifin)
- Shc1 (SHC adaptor protein 1)
- Smad2 (SMAD family member 2)
- Smad3 (SMAD family member 3)
- Src (SRC proto-oncogene, non-receptor tyrosine kinase)
- Tp73 (tumor protein p73)
- Vim (vimentin)
- Yes1 (YES proto-oncogene 1, Src family tyrosine kinase)
- Ywhab (tyrosine 3-monooxygenase/tryptophan 5-monooxygenase activation protein, beta)
- Ywhae (tyrosine 3-monooxygenase/tryptophan 5-monooxygenase activation protein, epsilon)
- Ywhah (tyrosine 3-monooxygenase/tryptophan 5-monooxygenase activation protein, eta)
- Ywhaz (tyrosine 3-monooxygenase/tryptophan 5-monooxygenase activation protein, zeta)

Pathway: Alpha6Beta4Integrin
